# positive regulation of meiosis I

Organism: Caenorhabditis elegans
Source: Gene Ontology annotations
Aspect: biological process
Evidence codes: EXP inferred from experiment; IGI genetic interaction; IMP mutant phenotype

Any process that increases the rate, frequency, or extent of meiosis I, a cell cycle process comprising the steps by which a cell progresses through the first phase of meiosis, in which cells divide and homologous chromosomes are paired and segregated from each other, producing two daughter cells.

Genes annotated directly (4):
- atx-2 (Ataxin-2 homolog;Sm domain-containing protein): involved in, IGI with gld-2 PMID:15342467
- gld-2 (Poly(A) RNA polymerase gld-2;polynucleotide adenylyltransferase): involved in, IGI with UniProtKB:G5ED29 PMID:15342467; EXP PMID:15454534
- gld-3 (Defective in germ line development protein 3): involved in, EXP PMID:15454534
- nmad-1 (DNA N6-methyl adenine demethylase): involved in, IMP PMID:31283754

Complexes and other annotated entities (1):
- GLD-2-GLD-3 complex: involved in, EXP PMID:15454534

Identifier: GO:0060903
Parent terms: is a positive regulation of meiotic nuclear division; is a regulation of meiosis I
Regulates: positively regulates meiosis I
